GO term: phosphate ion export across plasma membrane
Species: Aspergillus nidulans FGSC A4
Database: Gene Ontology annotations
Description: The directed movement of phosphate ions (Pi) from inside of a cell, across the plasma membrane and into the extracellular region.
Identifier: GO:0180029
Parent terms: is a phosphate ion transmembrane transport; is a export across plasma membrane
Aspect: biological process
Evidence codes: IBA biological aspect of ancestor

Genes annotated directly (1):
- ANIA_04733 (uncharacterized protein): involved in, IBA
